Organism: Candida albicans SC5314
Source: Candida Genome Database phenotype annotations

Genes whose perturbation gives this phenotype (1):
- RAD54 (DNA-dependent ATPase): null, homozygous diploid, classical genetics, mutant cells arrest in G2 phase of the cell cycle PMID:21951709

Phenotype: cell cycle progression through the G2/M phase transition: absent
Progression of cells from G2 phase to M phase of the mitotic cell cycle.
